Organism: Homo sapiens
Source: Enrichr library GeneSigDB
Set type: gene signatures transcribed from tables of published papers
Resource: https://pubmed.ncbi.nlm.nih.gov/22110038/

Genes (17):
SAA3P, IREB2, TNNT2, C1QA, MYH8, MYH6, MYL7, ANGPT1, FCNA, TCAP, ATP2A2, PTGER3, D0H4S114, TTN, BMP5, PLAT, EIF2S3X

Gene list: 20035825-Table2
Study: PMID:20035825
